Organism: Caenorhabditis elegans
Source: Gene Ontology annotations
Aspect: molecular function
Evidence codes: IBA biological aspect of ancestor

Genes annotated directly: enables, IBA (4):
ccb-1, ccb-2, egl-19, unc-2

GO term: high voltage-gated calcium channel activity
Enables the transmembrane transfer of a calcium ion by a high voltage-gated channel. A high voltage-gated channel is a channel whose open state is dependent on high voltage across the membrane in which it is embedded.
Identifier: GO:0008331
Synonyms: high voltage gated calcium channel activity; high voltage-dependent calcium channel activity
Parent terms: is a voltage-gated calcium channel activity
